Organism: Mus musculus
Source: Enrichr library KOMP2 Mouse Phenotypes 2022
Set type: genes associated with a phenotype
Resource: https://www.mousephenotype.org/

Genes (13):
Ift20 Asns Elmod1 Apoe Bspry C1qbp Cgas Ncaph2 Tpm1 Tmem68 Plcg2 Cisd2 Akt2

Gene set: Abnormal Glucose Homeostasis (MP:0002078)
